Organism: Homo sapiens
Source: Rat Genome Database disease ontology annotations
Evidence codes: IAGP association of genotype and phenotype

Genes annotated directly (1):
- JAG2 (jagged canonical Notch ligand 2): IAGP from ClinVar; IAGP from OMIM; IAGP from ClinVar PMID:25741868; 1 more

Disease: autosomal recessive limb-girdle muscular dystrophy type 27
An autosomal recessive limb-girdle muscular dystrophy characterized by progressive muscle weakness primarily affecting the lower limbs and resulting in walking difficulty or loss of ambulation that has material basis in homozygous or compound heterozygous mutation in the JAG2 gene on chromosome 14q32.
Identifier: DOID:0061133
Synonyms: LGMDR27; MUSCULAR DYSTROPHY, LIMB-GIRDLE, AUTOSOMAL RECESSIVE 27
Parent terms: is a autosomal recessive limb-girdle muscular dystrophy
